regulation of cell migration involved in somitogenic axis elongation
Homo sapiens, Gene Ontology annotations

Any process that modulates the frequency, rate, or extent of the controlled self-propelled movement of a cell that contributes to somitogenic axis elongation.

Identifier: GO:0090249
Parent terms: is a regulation of cell migration
Regulates: regulates cell migration involved in somitogenic axis elongation
Aspect: biological process
Evidence codes: IBA biological aspect of ancestor; IGI genetic interaction; ISS sequence or structural similarity

Genes annotated directly (2):
- NKD1 (NKD inhibitor of Wnt signaling pathway 1): involved in, ISS PMID:15687260
- PPP2R3A (protein phosphatase 2 regulatory subunit B''alpha): involved in, IGI with UniProtKB:A0A803JG39 PMID:15687260; IBA
